# RHOBTB3

Organism: Homo sapiens
Source: Enrichr library BioPlex 2017
Set type: proteins that physically interact with the named protein or belong to its complex
Resource: http://bioplex.hms.harvard.edu/

Genes (15):
- ARF5 (ARF GTPase 5)
- CD83 (CD83 molecule)
- CUL3 (cullin 3)
- FAS (Fas cell surface death receptor)
- HAVCR2 (hepatitis A virus cellular receptor 2)
- IL17RB (interleukin 17 receptor B)
- IL1R2 (interleukin 1 receptor type 2)
- IL4R (interleukin 4 receptor)
- ISLR (immunoglobulin superfamily containing leucine rich repeat)
- KIR2DS2 (killer cell immunoglobulin like receptor, two Ig domains and short cytoplasmic tail 2)
- NRG1 (neuregulin 1)
- NUP210 (nucleoporin 210)
- PBK (PDZ binding kinase)
- PCYOX1 (prenylcysteine oxidase 1)
- RABGGTB (Rab geranylgeranyltransferase subunit beta)
